ESR1-22217937-MCF-7-HUMAN-BREASTCANCER
Homo sapiens, Harmonizome dataset ChEA Transcription Factor Targets 2022

Study: PMID:22217937
Set type: transcription factor
Association: target gene-transcription factor associations from low-throughput or high-throughput transcription factor functional studies
Measurement: association by data aggregation

Genes (133):
A4GALT ABAT ACO2 AGPS ALDOA ALG8 ANPEP ANXA2 ARRB1 ATP8B1 ATP9B BCL3 BTF3 CA12 CACNG4 CCR6 CCR7 CD22 CDC42EP1 CELSR2 CENPA CIRBP CISH COX6C CSK
CUEDC1 CYB561 CYP2A7 DHRS3 DHX34 DOCK1 DPM2 EBAG9 ECE1 EEIG1 ELF3 EPS15L1 FABP3 FASN FKBP4 FLOT1 FOXN1 GPR37L1 GREB1 GRIK3 HDAC11 HPN HSD11B2 HSPB1 IER3
IGFBP4 IL17RB IL19 IL24 ITFG2 JUND KIAA0040 KLF10 KRT15 KRT19 LAMP2 LAPTM4A LAPTM4B LDB1 LGALS2 LTBR MAFF MAML3 MAP2K7 MAP3K14 MAPK13 MAPKAPK3 MAPT MAX MGAT3
MSLN MSMB MYOG NAT9 NCOA4 NFIC NHERF1 OLFML3 OSGIN1 OXT PAK4 PALLD PDLIM4 PFKFB3 PITX1 PMF1 PPM1J PPP4C PPRC1 PRDX6 QSOX1 RAPGEFL1 RARA RCOR3 RPL3
S100G SCN1B SCNN1A SDC4 SERPINA6 SIAH2 SLC22A5 SLC29A3 SLC38A12 SLC6A6 SNAPC2 SOX3 SPDEF SPINK4 SSR3 STXBP2 TBC1D16 TFF1 TGIF2 THRAP3 TPCN1 TPM3 TRAF4 TSKU TUBG1
UBE2I UNC119 XAB2 XBP1 ZBTB7A ZMYND8 ZNF282 ZNF91
